Gene set: phospholipid
Organism: Homo sapiens
Source: Harmonizome dataset GeneRIF Biological Term Annotations
Set type: biological term
Association: gene-biological term associations from literature-supported statements describing functions of genes
Measurement: association by literature curation

Genes (137):
- PTAFR (platelet activating factor receptor)
- PNPLA6 (patatin like domain 6, lysophospholipase)
- APOD (apolipoprotein D)
- PIK3CG (phosphatidylinositol-4,5-bisphosphate 3-kinase catalytic subunit gamma)
- ARHGAP31 (Rho GTPase activating protein 31)
- GDPD5 (glycerophosphodiester phosphodiesterase domain containing 5)
- CYP2C19 (cytochrome P450 family 2 subfamily C member 19)
- CERS4 (ceramide synthase 4)
- CNGB3 (cyclic nucleotide gated channel subunit beta 3)
- CMA1 (chymase 1)
- XKR8 (XK related 8)
- APOC2 (apolipoprotein C2)
- ABCA7 (ATP binding cassette subfamily A member 7)
- SCP2 (sterol carrier protein 2)
- PRDX6 (peroxiredoxin 6)
- FOS (Fos proto-oncogene, AP-1 transcription factor subunit)
- PRF1 (perforin 1)
- BAX (BCL2 associated X, apoptosis regulator)
- CTNNB1 (catenin beta 1)
- SDC4 (syndecan 4)
- TLR4 (toll like receptor 4)
- ATP8A1 (ATPase phospholipid transporting 8A1)
- PRKCD (protein kinase C delta)
- VDAC1 (voltage dependent anion channel 1)
- RAB10 (RAB10, member RAS oncogene family)
- ALPL (alkaline phosphatase, biomineralization associated)
- PLA2G2D (phospholipase A2 group IID)
- PLSCR1 (phospholipid scramblase 1)
- ANXA5 (annexin A5)
- SFTPC (surfactant protein C)
- CETP (cholesteryl ester transfer protein)
- IAPP (islet amyloid polypeptide)
- GSK3B (glycogen synthase kinase 3 beta)
- ACAP1 (ArfGAP with coiled-coil, ankyrin repeat and PH domains 1)
- HMOX1 (heme oxygenase 1)
- SNCA (synuclein alpha)
- PROS1 (protein S)
- NPY2R (neuropeptide Y receptor Y2)
- IDH1 (isocitrate dehydrogenase (NADP(+)) 1)
- F3 (coagulation factor III, tissue factor)
- KCNJ6 (potassium inwardly rectifying channel subfamily J member 6)
- SPTB (spectrin beta, erythrocytic)
- NOX5 (NADPH oxidase 5)
- TLR2 (toll like receptor 2)
- GPX4 (glutathione peroxidase 4)
- PLTP (phospholipid transfer protein)
- APOA1 (apolipoprotein A1)
- MGLL (monoglyceride lipase)
- RNASE3 (ribonuclease A family member 3)
- F2 (coagulation factor II, thrombin)
- TTPA (alpha tocopherol transfer protein)
- PLAAT4 (phospholipase A and acyltransferase 4)
- SELENOK (selenoprotein K)
- F5 (coagulation factor V)
- IFN1@ (interferon, type 1, cluster)
- GSR (glutathione-disulfide reductase)
- LIPG (lipase G, endothelial type)
- MPO (myeloperoxidase)
- PLSCR3 (phospholipid scramblase 3)
- MTTP (microsomal triglyceride transfer protein)
- CNGA3 (cyclic nucleotide gated channel subunit alpha 3)
- PLA2G6 (phospholipase A2 group VI)
- APOA5 (apolipoprotein A5)
- PON1 (paraoxonase 1)
- TP53 (tumor protein p53)
- MB (myoglobin)
- PPY (pancreatic polypeptide)
- PLAU (plasminogen activator, urokinase)
- LY96 (lymphocyte antigen 96)
- CYP2E1 (cytochrome P450 family 2 subfamily E member 1)
- CDC42 (cell division cycle 42)
- F8 (coagulation factor VIII)
- LEP (leptin)
- APOC1 (apolipoprotein C1)
- PROC (protein C, inactivator of coagulation factors Va and VIIIa)
- NAMPT (nicotinamide phosphoribosyltransferase)
- F2RL1 (F2R like trypsin receptor 1)
- PLSCR4 (phospholipid scramblase 4)
- F2R (coagulation factor II thrombin receptor)
- CD3D (CD3 delta subunit of T-cell receptor complex)
- ITGB3 (integrin subunit beta 3)
- CD3G (CD3 gamma subunit of T-cell receptor complex)
- LIPC (lipase C, hepatic type)
- TRPC5 (transient receptor potential cation channel subfamily C member 5)
- PLA2G2A (phospholipase A2 group IIA)
- CD247 (CD247 molecule)
- ETNPPL (ethanolamine-phosphate phospho-lyase)
- LBP (lipopolysaccharide binding protein)
- NUMA1 (nuclear mitotic apparatus protein 1)
- BSCL2 (BSCL2 lipid droplet biogenesis associated, seipin)
- PLAAT1 (phospholipase A and acyltransferase 1)
- STARD7 (StAR related lipid transfer domain containing 7)
- SREBF1 (sterol regulatory element binding transcription factor 1)
- CHKB (choline kinase beta)
- PLA2G7 (phospholipase A2 group VII)
- ABCC1 (ATP binding cassette subfamily C member 1 (ABCC1 blood group))
- ABCA1 (ATP binding cassette subfamily A member 1)
- PDCD6 (programmed cell death 6)
- TXNRD1 (thioredoxin reductase 1)
- TNFSF10 (TNF superfamily member 10)
- F7 (coagulation factor VII)
- SREBF2 (sterol regulatory element binding transcription factor 2)
- ABCB4 (ATP binding cassette subfamily B member 4)
- NR5A2 (nuclear receptor subfamily 5 group A member 2)
- APOE (apolipoprotein E)
- CNR1 (cannabinoid receptor 1)
- F10 (coagulation factor X)
- MAPK8 (mitogen-activated protein kinase 8)
- FADS2 (fatty acid desaturase 2)
- CFH (complement factor H)
- APOH (apolipoprotein H)
- ITGA2B (integrin subunit alpha 2b)
- THEM5 (thioesterase superfamily member 5)
- SFTPA2 (surfactant protein A2)
- PLAAT2 (phospholipase A and acyltransferase 2)
- CYP3A4 (cytochrome P450 family 3 subfamily A member 4)
- MAPT (microtubule associated protein tau)
- RNASE7 (ribonuclease A family member 7)
- F9 (coagulation factor IX)
- RAC1 (Rac family small GTPase 1)
- PDE4A (phosphodiesterase 4A)
- DGKG (diacylglycerol kinase gamma)
- GPX1 (glutathione peroxidase 1)
- CDC50A (cell division cycle 50 P4-ATPase accessory subunit A)
- SKIL (SKI like proto-oncogene)
- BECN1 (beclin 1)
- CFTR (CF transmembrane conductance regulator)
- BGN (biglycan)
- LIPA (lipase A, lysosomal acid type)
- CEBPE (CCAAT enhancer binding protein epsilon)
- STAT1 (signal transducer and activator of transcription 1)
- JAG1 (jagged canonical Notch ligand 1)
- ADIPOQ (adiponectin, C1Q and collagen domain containing)
- SFTPA1 (surfactant protein A1)
- CTSD (cathepsin D)
- CD3E (CD3 epsilon subunit of T-cell receptor complex)
- RHOA (ras homolog family member A)
